Organism: Caenorhabditis elegans
Source: WormEnrichr library Anatomic Associations WormBase 2018
Set type: genes associated with an anatomical structure

Genes (145):
abi-1, acc-1, ace-3, ace-4, acr-14, acr-15, acr-16, add-1, agr-1, ahr-1, alr-1, aqp-5, aqp-6, ast-1, avr-15, C35E7.11, cam-1, cank-26, casy-1, ceh-10, ceh-17, ceh-24, cex-1, cfi-1, che-2,
che-7, cho-1, cog-1, csk-1, ctbp-1, cwn-2, daf-1, daf-9, deg-1, deg-3, dkf-2, dop-5, dop-6, dsh-1, eat-20, eat-4, efn-2, egl-4, egl-43, elp-1, flp-1, flp-12, flp-18, flp-21, flp-22,
flp-3, flp-5, frpr-18, gbb-1, gcy-13, glr-1, glr-2, glr-5, goa-1, grk-2, hlh-16, hst-2, hst-6, ilcr-1, ilcr-2, inx-12, inx-18, kpc-1, lad-2, lgc-55, lgc-57, lgc-58, lim-4, lim-6, lim-7,
lite-1, lys-1, madd-4, magi-1, mapk-15, mec-6, mgl-1, mir-124, mod-1, mpz-1, msi-1, ncr-1, ncs-1, nfki-1, nhr-67, nkat-1, nlg-1, nlp-11, nlp-6, nmr-1, npr-1, npr-4, ntr-2, pdf-1, pdf-2,
pdfr-1, pik-1, pnc-1, poml-1, pxf-1, qui-1, ref-2, rig-1, rig-4, rig-5, rig-6, sax-7, sem-2, ser-1, ser-2, slt-1, snf-11, sox-2, sox-3, srab-12, srab-4, src-1, syg-1, syg-2, tab-1,
tax-6, tcl-2, tdc-1, top-1, trp-1, trpa-1, unc-103, unc-17, unc-25, unc-36, unc-42, unc-46, unc-47, unc-7, unc-9, vab-8, vav-1, vem-1, wrk-1, zig-5

Gene list: head motor neuron(WBbt:0008610)
